# negative regulation of centriole-centriole cohesion

Organism: Homo sapiens
Source: Gene Ontology annotations
Aspect: biological process
Evidence codes: IMP mutant phenotype

Any process that stops, prevents or reduces the frequency, rate or extent of centriole-centriole cohesion.

Genes annotated directly (1):
- NEK2 (NIMA related kinase 2): involved in, IMP PMID:24554434

Identifier: GO:1903126
Synonyms: down regulation of centriole-centriole cohesion; down-regulation of centriole-centriole cohesion; downregulation of centriole-centriole cohesion
Parent terms: is a negative regulation of cell cycle process; is a regulation of centriole-centriole cohesion
Regulates: negatively regulates centriole-centriole cohesion
